Set: PAM
Species: Homo sapiens
Database: Harmonizome dataset Pathway Commons Protein-Protein Interactions
Description: peptidylglycine alpha-amidating monooxygenase. This gene encodes a multifunctional protein. It has two enzymatically active domains with catalytic activities - peptidylglycine alpha-hydroxylating monooxygenase (PHM) and peptidyl-alpha-hydroxyglycine alpha-amidating lyase (PAL). These catalytic domains work sequentially to catalyze neuroendocrine peptides to active alpha-amidated products. Multiple alternatively spliced transcript variants encoding different isoforms have been described for this gene but some of their full length sequences are not yet known. [provided by RefSeq, Jul 2008] (NCBI Entrez Gene Database, 5066)
Link: http://www.ncbi.nlm.nih.gov/gene/5066
Set type: interacting protein
Association: protein-protein associations from low-throughput or high-throughput protein-protein interaction data
Measurement: association by data aggregation

Genes (12):
- CALM1 (calmodulin 1)
- DEDD (death effector domain containing)
- FXYD1 (FXYD domain containing ion transport regulator 1)
- KALRN (kalirin RhoGEF kinase)
- POMC (proopiomelanocortin)
- PRKAR1A (protein kinase cAMP-dependent type I regulatory subunit alpha)
- PRKCA (protein kinase C alpha)
- RASSF9 (Ras association domain family member 9)
- TSC1 (TSC complex subunit 1)
- TSC2 (TSC complex subunit 2)
- UBC (ubiquitin C)
- UHMK1 (U2AF homology motif kinase 1)
